# Distal convoluted tubular cell, Kidney

Organism: Mus musculus
Source: CellMarker 2.0
Tissue: Kidney
Condition: normal

Marker genes (33):
- Sgms2 (sphingomyelin synthase 2): single-cell sequencing (PMID 29622724)
- Cwh43 (cell wall biogenesis 43 C-terminal homolog): single-cell sequencing (PMID 29622724)
- Sgca (sarcoglycan, alpha (dystrophin-associated glycoprotein)): experiment (PMID 30826016)
- Slc12a3 (solute carrier family 12, member 3): experiment (PMID 30826016, 32487174, 33859189); single-cell sequencing (PMID 29622724)
- Tsc22d2 (TSC22 domain family, member 2): single-cell sequencing (PMID 29622724)
- Plekho1 (pleckstrin homology domain containing O1): experiment (PMID 30826016)
- Trpm6 (transient receptor potential cation channel, subfamily M, member 6): single-cell sequencing (PMID 29622724)
- Kcng1 (potassium voltage-gated channel, subfamily G, member 1): experiment (PMID 30826016)
- Gfra1 (glial cell line derived neurotrophic factor family receptor alpha 1): experiment (PMID 30826016)
- Abca13 (ATP-binding cassette, sub-family A member 13): single-cell sequencing (PMID 29622724)
- Larp1b (La ribonucleoprotein 1B): single-cell sequencing (PMID 29622724)
- Pcolce (procollagen C-endopeptidase enhancer protein): experiment (PMID 30826016)
- Trpm7 (transient receptor potential cation channel, subfamily M, member 7): single-cell sequencing (PMID 29622724)
- Papss1 (3'-phosphoadenosine 5'-phosphosulfate synthase 1): single-cell sequencing (PMID 29622724)
- Cdc42ep3 (CDC42 effector protein 3): experiment (PMID 30826016)
- Lhx1 (LIM homeobox protein 1): single-cell sequencing (PMID 29622724)
- Pvalb (parvalbumin): experiment (PMID 32487174, 33859189); single-cell sequencing (PMID 29622724)
- Uroc1 (urocanase domain containing 1): single-cell sequencing (PMID 29622724)
- Tfrc (transferrin receptor): single-cell sequencing (PMID 29622724)
- Wnk1 (WNK lysine deficient protein kinase 1): single-cell sequencing (PMID 29622724)
- Slc16a7 (solute carrier family 16 (monocarboxylic acid transporters), member 7): single-cell sequencing (PMID 29622724)
- mt-Co1 (cytochrome c oxidase I, mitochondrial): single-cell sequencing (PMID 29622724)
- Mlana (melan-A): experiment (PMID 30826016)
- Emx1 (empty spiracles homeobox 1): single-cell sequencing (PMID 29622724)
- Clec4a3 (C-type lectin domain family 4, member a3): experiment (PMID 30826016)
- Calb1 (calbindin 1): single-cell sequencing (PMID 29622724)
- Pgam2 (phosphoglycerate mutase 2): single-cell sequencing (PMID 29622724)
- Oxct1 (3-oxoacid CoA transferase 1): single-cell sequencing (PMID 29622724)
- Hoxb5os (homeobox B5 and homeobox B6, opposite strand): single-cell sequencing (PMID 29622724)
- Wnk4 (WNK lysine deficient protein kinase 4): single-cell sequencing (PMID 29622724)
- Lhx1os (LIM homeobox 1, opposite strand): single-cell sequencing (PMID 29622724)
- Gm15848 (predicted gene 15848): single-cell sequencing (PMID 29622724)
- Fetub (fetuin beta): experiment (PMID 30826016)

Cell Ontology: CL:1000507
Papers: Single-cell transcriptomics of the mouse kidney reveals potential cellular targets of kidney disease. Science (New York, N.Y.) 2018 (PMID 29622724) | Representation and relative abundance of cell-type selective markers in whole-kidney RNA-Seq data. Kidney international 2019 (PMID 30826016) | Systematic assessment of tissue dissociation and storage biases in single-cell and single-nucleus RNA-seq workflows. Genome biology 2020 (PMID 32487174) | Single cell regulatory landscape of the mouse kidney highlights cellular differentiation programs and disease targets. Nature communications 2021 (PMID 33859189)
